oligopeptide transport
Dictyostelium discoideum, Gene Ontology annotations

The directed movement of oligopeptides into, out of or within a cell, or between cells, by means of some agent such as a transporter or pore. Oligopeptides are molecules that contain a small number (2 to 20) of amino-acid residues connected by peptide linkages.

Identifier: GO:0006857
Parent terms: is a peptide transport; is a nitrogen compound transport
Child terms with annotated genes: oligopeptide transmembrane transport (5); dipeptide transport (3)
Aspect: biological process
Evidence codes: IEA electronic annotation

Genes annotated directly (3):
- DDB_G0267874 (hypothetical protein): involved in, IEA
- DDB_G0272468 (hypothetical protein): involved in, IEA
- DDB_G0272550 (hypothetical protein): involved in, IEA

Further genes annotated to more specific terms (2):
abcB4 DDB_G0291554
